# Secretory_cell

Organism: Homo sapiens
Source: Enrichr library Jensen TISSUES
Set type: genes or proteins expressed in a tissue or cell type
Resource: http://tissues.jensenlab.org/

Genes (35):
- ATP8B2 (ATPase phospholipid transporting 8B2)
- XBP1 (X-box binding protein 1)
- ELANE (elastase, neutrophil expressed)
- POMC (proopiomelanocortin)
- RAB3D (RAB3D, member RAS oncogene family)
- XK (X-linked Kx blood group antigen, Kell and VPS13A binding protein)
- UNC13B (unc-13 homolog B)
- ATOH1 (atonal bHLH transcription factor 1)
- MUC2 (mucin 2, oligomeric mucus/gel-forming)
- FOXJ1 (forkhead box J1)
- BHLHA15 (basic helix-loop-helix family member a15)
- RAB3A (RAB3A, member RAS oncogene family)
- CGB3 (chorionic gonadotropin subunit beta 3)
- CBFA2T2 (CBFA2/RUNX1 partner transcriptional co-repressor 2)
- MUC5AC (mucin 5AC, oligomeric mucus/gel-forming)
- OXT (oxytocin/neurophysin I prepropeptide)
- SCGB1A1 (secretoglobin family 1A member 1)
- OVGP1 (oviductal glycoprotein 1)
- SSTR4 (somatostatin receptor 4)
- LGR5 (leucine rich repeat containing G protein-coupled receptor 5)
- CGB8 (chorionic gonadotropin subunit beta 8)
- TBC1D10A (TBC1 domain family member 10A)
- INS (insulin)
- LACRT (lacritin)
- RAB27B (RAB27B, member RAS oncogene family)
- ATF6 (activating transcription factor 6)
- NSF (N-ethylmaleimide sensitive factor, vesicle fusing ATPase)
- ERN1 (endoplasmic reticulum to nucleus signaling 1)
- RAB27A (RAB27A, member RAS oncogene family)
- SYTL4 (synaptotagmin like 4)
- CHGA (chromogranin A)
- MUC5B (mucin 5B, oligomeric mucus/gel-forming)
- CGB7 (chorionic gonadotropin subunit beta 7)
- NOTCH1 (notch receptor 1)
- SCIN (scinderin)
